GO term: RNA cap binding
Species: Caenorhabditis elegans
Database: Gene Ontology annotations
Description: Binding to a 7-methylguanosine (m7G) group or derivative located at the 5' end of an RNA molecule.
Identifier: GO:0000339
Parent terms: is a RNA binding
Child terms with annotated genes: RNA 7-methylguanosine cap binding (7); RNA trimethylguanosine cap binding (3); mRNA cap binding (1)
Aspect: molecular function
Evidence codes: IBA biological aspect of ancestor; IEA electronic annotation; IPI physical interaction; NAS non-traceable author statement

Genes annotated directly (3):
- ncbp-2 (Nuclear cap-binding protein subunit 2): enables, IEA
- ncbp-1 (Nuclear cap-binding protein subunit 1): enables, IEA; IBA
- larp-1 (La-related protein 1): enables, IEA

Complexes and other annotated entities (3):
- Nuclear cap-binding complex: enables, NAS PMID:8069914
- PETISCO, pid-1 variant: enables, IPI PMID:31147388
- PETISCO, tost-1 variant: enables, IPI PMID:31147388

Further genes annotated to more specific terms (7):
dcs-1, eif-3.D, ife-1, ife-2, ife-3, ife-4, ife-5
